Organism: Homo sapiens
Source: Harmonizome dataset NURSA Protein Complexes
Set type: protein complex
Association: protein-protein complex associations by identification of protein in complex recovered using IP-MS
Measurement: protein complex by immuno-precipitation followed by mass spectrometry

Genes (387):
AAR2, ACTG1, ACTG2, ACTL6A, AFG2A, AHNAK, AHSA1, AIP, ALDOA, ANKMY2, ANLN, ANXA1, ANXA2, ANXA7, API5, ARFGAP3, ARFGEF2, ARHGAP1, ARHGAP23, ARHGEF2, ARMC6, ATG16L1, ATR, ATXN10, BABAM1,
BAG2, BAG6, BHLHE40, CACYBP, CAND1, CAPG, CAPNS1, CAPZA1, CCAR2, CCT2, CCT3, CCT4, CCT5, CCT6A, CCT7, CCT8, CDC123, CDC42EP4, CEP170, CEP55, CFAP184, CHD5, CHD8, CKAP5, CLASP1,
CLASP2, CLNS1A, CLTC, CNN2, CNOT1, CNOT11, CNOT7, CNOT9, COIL, COPA, COPB1, COPS5, CPSF1, CPSF6, CSE1L, CTNND1, CUL4A, DARS1, DCD, DCTN1, DDX17, DDX19A, DDX39A, DDX3Y, DDX46,
DDX5, DIAPH1, DIAPH3, DMAP1, DNAJA1, DNAJC9, DNM1L, DNM2, DNM3, DNMT1, DSP, DYNC1H1, ECPAS, EEF1A1, EEF1A2, EFHD2, EHBP1L1, EIF3F, EIF3M, EIF4A1, EIF4A2, EIF4A3, EIF4G1, ELF2, EPRS1,
ERCC1, ERCC4, ESRP2, FAF1, FASN, FASTKD4, FEN1, FHL3, FIP1L1, FIS1, FKBP15, FLYWCH2, FUBP1, GABPA, GAK, GAPVD1, GATAD2A, GATAD2B, GCLM, GCN1, GIGYF1, GIGYF2, GPI, GRB10, GTF2I,
H2BC10, HAUS1, HCFC1, HDAC1, HDAC2, HDGF, HDLBP, HEATR5A, HELLS, HLTF, HMG20B, HNRNPA1, HNRNPD, HNRNPH1, HNRNPK, HNRNPM, HNRNPU, HSF1, HSP90AA1, HSP90AB1, HSP90B1, HSPA1B, HSPA1L, HSPA2, HSPA4,
HSPA5, HSPA6, HSPA8, HSPB1, HSPBP1, HSPD1, HUWE1, INO80, INTS1, IPO5, IPO7, IPO8, IPO9, IQGAP1, KDM1A, KHDRBS1, KIF11, KIF22, KIF23, KIF2C, KIFC1, KLF16, KNSTRN, KPNA1, KPNA2,
KPNA5, KPNA6, KPNB1, LARS1, LCN2, LDHA, LDHB, LIN54, LMNA, LRRC40, MAD1L1, MAD2L1, MAGED2, MAP2K1, MAP2K2, MAPRE1, MAPRE2, MATR3, MED14, MLH1, MLKL, MOB1A, MRE11, MRPL21, MSH2,
MSH6, MTA1, MTA2, MUS81, MYH11, MYH9, MYL6, NACA, NACC1, NCAPD2, NCAPD3, NCAPH, NCDN, NDRG1, NDRG3, NELFA, NELFB, NFRKB, NIBAN2, NOL7, NONO, NPM1, NR3C1, NUDC, NUMA1,
NUP107, NUP155, NUP160, NUP205, NUP93, ORC6, PARP1, PATL1, PCBP1, PCBP2, PCBP3, PDCD10, PDCD6IP, PDS5A, PDXDC1, PHF21A, PHGDH, PIAS1, PIAS4, PKP1, PLA2G4A, PLIN3, PLOD1, PLOD3, PNO1,
POLD2, POU2F3, PPP1CB, PRDX6, PRKAA1, PSMC6, PSME3, PTBP1, PUF60, PUM1, RAB3GAP2, RABGAP1, RACGAP1, RAD50, RANBP2, RANGAP1, RAVER1, RBBP7, RCN1, RCOR1, RFC2, RFC3, RFC4, RFC5, RIF1,
RIN1, RNH1, RPA1, RPA2, RPL11, RPL14, RPLP0, RPLP2, RPRD2, RPS14, RPS19, RPS4Y1, RPS6KA4, RPS8, RUVBL1, RUVBL2, RXRB, SBNO1, SCAF8, SCRIB, SCYL2, SEPTIN10, SEPTIN2, SEPTIN9, SF3B3,
SFPQ, SHC1, SHOC2, SLX4, SLX4IP, SMARCA5, SMARCAD1, SMARCC2, SMARCE1, SMC1A, SMC2, SMC3, SMC4, SND1, SPAG5, SPR, SRP14, SRP68, SRSF4, STAG2, STAT3, STAT5B, STK24, STK25, SYMPK,
TAGLN3, TANC1, TARDBP, TBC1D15, TCP1, TFE3, TIMM44, TKT, TLE3, TLN1, TMPO, TNPO1, TNPO2, TOP2A, TPI1, TPX2, TRAFD1, TRIM28, TRIM33, TRIP13, TSG101, TTC4, TTK, TUBA1C, TUBA3E,
TUBB, TUBB2A, TUBB3, TUBB4B, TUBB6, TUBB7P, U2AF1, UBA1, UBA5, UBA52, UBAP2L, UBE2K, UBE2N, UBE2NL, UBE2S, UBE2Z, UBTF, UNC45A, USO1, USP24, VARS1, VAT1, VIM, WAPL, WEE1,
WRNIP1, XPO1, XRCC6, YEATS2, YRDC, YWHAE, YWHAG, YWHAQ, YWHAZ, ZBTB21, ZC3HAV1L, ZC3HC1

Gene list: BL5428 (ERCC4)
